TFCP2L1 (transcription factor CP2 like 1)
Homo sapiens, TFLink, small- and large-scale evidence

Targets (1):
- CYP11A1 (cytochrome P450 family 11 subfamily A member 1)
